# Neurotransmitter degradation

Organism: Homo sapiens
Source: Human Protein Atlas

Genes (7):
ABAT, ACHE, COLQ, COMT, LRTOMT, MAOA, PRIMA1
